# Nodular thyroid disease

Organism: Homo sapiens
Source: DisGeNET, all sources
Class: Disease or Syndrome

Score below 0.1, mostly text-mined (8):
CALCA, BRAF, F9, PPARG, TAS2R38, PTCH1, RET, CCDC6

UMLS: C3875007
